Organism: Homo sapiens
Source: Enrichr
Each entry lists genes read from a pathway figure of a published paper.

## PMC5408670 F1
Genes: CD4, TRADD, FADD, TNF, TRAF2

## PMC5410960 F16
Genes: EGF, FAS, TP53, MTOR, EGFR

## PMC5411014 F3
Genes: C5, C6, TCN1, VCAM1, ICAM1, C2, C3

## PMC5411693 F6
Genes: POMC, RASD1, USP8, CRH, MMUT, EGFR

## PMC7016982 F2
Genes: IRS1, TAFAZZIN, PIEZO1, TRPV4, UCP1

## PMC5412337 F1
Genes: EGF, STAT3, HGF, MET, MTOR

## PMC5412347 F7
Genes: TGFB1, SMAD3, SMAD2, HIF1A, CLOCK

## PMC5412458 F2
Genes: USP15, TRAF4, SMURF2, TRAF6, SMAD7, SMAD6

## PMC5412459 F1
Genes: TKTL1, PC, PCX, MAL, CIT, TKT

## PMC5412772 F1
Genes: PROC, CASP8, TRADD, FADD, MLKL, TAB2

## PMC4123572 F6
Genes: MYD88, SRC, SYK, TRAF6, PDK1, TLR4, TLR3

## PMC5413598 F1
Genes: LATS2, LATS1, TAFAZZIN, MST1, MSN, NF2, SAV1, VGLL4

## PMC5413910 F4
Genes: CYLD, SHARPIN, OTULIN, TRADD, SPATA2, FADD, TNF, TRAF2

## PMC5414786 F7
Genes: G6PC1, INSR, FAS, GRB2, MTOR, CBL, SHE, FOXO1

## PMC6266080 F4
Genes: LPL, SEL1L, APOC2, LMF1, ANGPTL4, ANGPTL3, GPIHBP1

## PMC5415012 F1
Genes: SEC16A, ULK2, ULK1, SEC24D, TECPR2

## PMC5415203 F6
Genes: TBK1, CARD9, IRF3, MRE11, CGAS, RAD50

## PMC5415836 F2
Genes: TLR2, MYD88, IRAK2, TRAF6, IRAK1, IRAK4, TAB1

## PMC5416959 F10
Genes: PCNA, RXRA, RFC4, RFC5, RFC2, RFC3, RFC1

## PMC5417715 F2
Genes: IL22, CDK9, TAFAZZIN, STAT3, IL22B, PVR, EGFR

## PMC4511812 F1
Genes: IL7, CD4, APC, HMGB1, IL7R

## PMC5418358 F2
Genes: NPR1, SI, LOX, EBF1, EBF2, PDGFB

## PMC5419541 F3
Genes: SRC, GSK3B, JUN, APC, CDC42

## PMC5419568 F5
Genes: SMAD3, SMAD2, CDK6, CDK4, E2F1, CDK2, FADD

## PMC5421515 F3
Genes: SMAD5, TIGAR, SMAD1, BNIP3, LSS, ULK1, MTOR, FOXO3

## PMC7443136 F8
Genes: MYD88, COL1A1, GSDMD, NLRP3, TLR4

## PMC2214701 F3
Genes: GSK3B, APC, LRP6, TCF7, LRP5, DKK1, SFRP1

## PMC5423221 F5
Genes: SRC, CXCL12, CDH2, CXCR4, CDH1, MTOR

## PMC5423755 F1
Genes: RAD51C, BRIP1, RAD51, ERCC4, USP1, XRCC2, BRCA2, PALB2

## PMC4196276 F5
Genes: EGF, SHC2, IGF1, GRB2, SHE, SOS1

## PMC5426484 F3
Genes: DAO, OAT, RET, CRTC1, BDNF

## PMC5062963 F7
Genes: GRIP1, HDAC6, HDAC1, REST, CARM1

## PMC5428537 F1
Genes: MEF2C, APC, HAND1, TRPC3, HAND2, GAA, MITF, GATA4

## PMC5429338 F2
Genes: PCNA, SRC, EGF, MMP2, STAT3, CDK2, CDK1, MMP9

## PMC5429547 F3
Genes: IL33, IL4, CD86, IL25, CD80, CD28, CTLA4, GATA3

## PMC5429979 F3
Genes: MTHFD2, PSAT1, SHMT2, SHMT1, MTHFD1, PHGDH, DHFR, PSPH

## PMC5430701 F1
Genes: DAO, GRB2, DOCK2, SHE, ITK

## PMC5431130 F4
Genes: MYD88, MAL, TRAF6, LBP, CD14, TLR4

## PMC5431893 F1
Genes: DUSP4, PAH, ARNT, AHRR, AHR, SMAD6, SMARCA4

## PMC5432127 F1a
Genes: PPARA, IRS1, ADIPOR1, ADIPOR2, MTOR


Collection: PFOCR Pathways 2023
